# trans-L-3-hydroxyproline dehydratase activity

Organism: Pseudomonas aeruginosa PAO1
Source: Gene Ontology annotations
Aspect: molecular function
Evidence codes: EXP inferred from experiment; IEA electronic annotation

Catalysis of the reaction: trans-L-3-hydroxyproline = 1-pyrroline-2-carboxylate + H2O + H+.

Genes annotated directly (1):
- PA1255 (trans-3-hydroxy-L-proline dehydratase): enables, EXP PMID:27929065; IEA

Identifier: GO:0050346
Parent terms: is a hydro-lyase activity
